negative regulation of transcription from RNA polymerase II promoter in response to endoplasmic reticulum stress (GO:1990441)
Mus musculus, miEAA, GO Annotations indirect mature

microRNAs (18):
- mmu-miR-122-5p
- mmu-miR-124-3p
- mmu-miR-125b-5p
- mmu-miR-138-5p
- mmu-miR-149-5p
- mmu-miR-16-5p
- mmu-miR-200b-3p
- mmu-miR-200c-3p
- mmu-miR-324-3p
- mmu-miR-344d-3p
- mmu-miR-344e-3p
- mmu-miR-369-3p
- mmu-miR-374b-5p
- mmu-miR-410-3p
- mmu-miR-466f-3p
- mmu-miR-467f
- mmu-miR-669f-3p
- mmu-miR-709
